Organism: Homo sapiens
Source: Enrichr library Rummagene signatures
Set type: gene sets mined from supplementary tables of open-access papers
Resource: https://rummagene.com/

Labelled down (117):
ABCF1, AHCY, ARHGAP17, ARRB2, ATF5, BHLHA15, C1RL, C5, CAMK1D, CBX4, CC2D1A, CCNE1, CDC6, CEBPD, CHMP1A, CILK1, CTDSP1, CTH, CTNND1, DAZAP1, DDX11, DDX11L8, DDX12P, E2F1, E2F3,
EIF2AK3, EIF4G1, ELP1, EPO, EPOP, ERF, ETV6, EXOSC5, FGF10, FLII, FZD2, G6PC1, GATC, H1-2, HAMP, HCFC1, HES6, HGS, HIF1A, HMG20B, HMGA1, HNRNPUL1, HSF1, INHA, INPPL1,
IRF7, JUN, KDM4A, KLF6, MAP3K5, MAPK6, MKNK2, MN1, MRTFA, MYBBP1A, MYBL2, NACC1, NFKBIB, NME1-NME2, NME2, NME2P1, NOS1, NOSTRIN, NPAS2, NUP85, OTUD7B, OTX1, PARP10, PIM1, PINK1,
PIWIL2, PLA2G10, PLA2G1B, POFUT1, POLD1, POLR2H, PPRC1, PRDM16, PSMB10, PSMD3, RAF1, RBM39, RBPJ, RFX5, RPL39, RPLP0, RPLP0P6, RPS2, SALL2, SAMHD1, SETD7, SHC1, SIRT6, SLC9A1, SMARCD1,
SMARCD2, SRCAP, TACO1, TARBP2, TET3, TOB2, TRIB1, TRIM31, UBXN2A, WDR77, ZBTB16, ZBTB7A, ZFHX3, ZMIZ2, ZNF444, ZNF598, ZNF710

Gene set: PMC6547541-13059 2019 1713 MOESM2 ESM.xlsx-Deg DN-Unnamed 9
Study: PMC6547541
